Organism: Homo sapiens
Source: Enrichr library Jensen TISSUES
Set type: genes or proteins expressed in a tissue or cell type
Resource: http://tissues.jensenlab.org/

Genes (1073):
SMARCE1, GGCX, COPS7B, TNPO3, AACS, SMC1A, WSB1, PRICKLE2, ADAR, FAM43A, B4GALT4, KLHL9, ENTPD6, WTAP, RAD23B, DES, TOP1, PDE4DIP, BRD8, DUSP3, ICAM1, ACADVL, INTS7, ITGB5, GATAD2B,
BAIAP2, OPA1, MUC20, HSPA4, GALNT2, ACTR1A, CEP68, PSMB2, DDX46, NFE2L2, IVNS1ABP, C1QL3, ASCC2, UBTF, CA12, NTRK2, OSBPL9, EIF3B, LNX1, CCDC47, SUPT5H, ACTN2, PAPOLA, CEP76, PRDX2,
MYH2, RPS16, MKNK2, RAB11A, FSTL1, PARP10, WWTR1, CAPN2, UGDH, RNF40, POLR2B, CLCN3, GNS, SDHA, CNOT1, TIA1, FOS, MOV10, RIPK4, SSTR4, CDC42EP4, TAS2R14, SETDB1, CYP4F3, DYNC1H1,
PACSIN2, THBS4, DPYSL3, NRDC, KREMEN1, TAF7, CCN2, TBC1D2, ARCN1, WDR1, TTC3, MTSS1, UNC45A, HNRNPA3, NCAPD2, FXR1, ATG13, ANKFY1, WDR6, FOSB, TPX2, GBP6, USP10, UBR4, GREM1,
ATP2C1, C22orf39, HBP1, NDRG2, RAB6A, EFTUD2, CANX, SRPK1, GPD1L, MCM2, CTNNB1, VCP, LANCL1, USP14, SEC61A1, IVL, INTS8, EIF3CL, PLEKHM1, CLTC, XPO5, GALNT18, PYGL, P4HB, CCDC39,
SMC4, SF1, PUM1, FAM170A, VIM, MGAT1, B3GNT6, MFHAS1, RAF1, APOD, CD44, UBA2, SYNPO2, MANSC1, DDB1, COPB2, STIP1, FARP1, ROBO1, COMP, CTTNBP2NL, RPS23, COL1A1, HINT1, RRBP1,
AHNAK, CCDC80, AP5M1, HMGCS1, GLB1, PSMD1, GPI, RNMT, COBLL1, SOD2, RAB10, RBM5, WASF2, CD99, MCM7, TFRC, HMGCR, PSMD8, ADAM15, SGCB, CYB561, TUBA1C, DCAF11, JUP, SLTM,
CBLB, LBH, TET2, ELF1, AQP1, TRPC4AP, SRRM2, DDX23, PLN, TNPO1, TRAPPC4, ALDH3B2, SMAD3, LIMK2, CDH3, TGM1, ZNF692, NUP62, JPT2, MAN2B1, KIAA1217, PSME4, MARCHF6, PRRC2C, INTS3,
MSL1, ACSS2, ALDH3A2, SNRNP200, CPNE1, YWHAH, CTSA, SLC38A1, TOM1, DYNC1I2, PDZD2, ITGB2, FRMD8, AKR1C1, SESN3, SMN1, MAPRE2, NELL2, CDK2AP1, TCTN3, QRICH1, GANAB, PYGM, CSNK1D, ERMP1,
EIF3C, TKT, COASY, TXNDC5, SRSF5, PLOD3, CRY2, YY1AP1, RRM2, GGA3, PARVA, GNB1, PPP2R1A, HSPA1A, BSDC1, TSPAN17, TRMT1, PITRM1, COL1A2, RPS27L, MAEA, PFDN6, RNF10, RBP1, CAPNS1,
ZNF321P, M6PR, RAD50, ARFGAP2, DROSHA, PGAP3, EIF5, ELOVL5, CHORDC1, CROCC, FSCN1, PTPA, NOL11, SLC3A2, MED24, POLR3E, SMPD4, MUC21, ANKZF1, ATP13A5, PPP1R3C, DSG2, FLNA, AP2B1, SF3B1,
IMMT, MANEA, NECTIN1, ECT2, DST, FKBP15, RAB18, CALHM1, HNRNPH1, PMPCA, DUSP6, RRM1, TJAP1, H3-3A, DKK3, TBL1XR1, LMO7, MBOAT1, DCUN1D4, CALCOCO2, MAPK1, TXNRD1, TAX1BP1, RIC8A, BZW1,
CRNN, IRF2BP2, YARS1, COL3A1, CDK5RAP3, PDCD6IP, DHX8, SYPL1, KRIT1, LASP1, SYTL1, CPT1B, RBM6, CASC3, CMPK1, MED15, H2AC13, GM2A, MALL, STK38, BAHCC1, XPO1, FUT6, ACAD9, KDELR2,
DVL2, SPARC, UQCRFS1, PTCD3, ARF6, MPZL1, EPAS1, PPP6R3, CCNC, IPO9, KRI1, RPRD2, PCSK9, PPCS, C19orf53, PDCD10, RNF43, MX1, SERPINB13, IRF6, CD276, GYS1, PTK2, TOP2A, NMD3,
PNPO, DGKD, VPS50, METTL16, AKR1C3, RAB14, PAK1, PDCD4, HLA-C, HSPA2, SHC1, ZNF275, NBR1, NCKAP1, BAG3, SGK1, PLCL2, LRRC8A, GNPAT, RPS15A, ASPH, ZNF532, KPNB1, PTTG1IP, YWHAZ,
ALDH18A1, HSD11B1L, EXOC1, SLC15A2, LRPPRC, DIS3, HSD17B12, SERPINH1, BNIP2, SERPINB6, CPA4, RASAL2, EPHA4, DDIT4, DHCR24, USH1G, TGOLN2, HSPH1, SLC38A5, PRKCSH, PGM1, GRHL1, PCCA, ZKSCAN1, YWHAE,
PKP1, SEMA4B, ACLY, ZNF480, CHURC1-FNTB, PIAS3, ADGRF1, NIPAL3, YY1, PREPL, JAG1, RAD21, EIF4B, SRSF1, KEAP1, PGD, DAGLB, TOX4, OGDH, ARF1, UBAP2L, PGM2, IGFBP3, MAP3K11, SND1,
RTN3, MYBPC1, STOM, TJP1, HECTD1, C1S, PSMD2, NUCLEOLIN, DERL1, MID1, CD46, LONP2, TP63, RALBP1, TMPRSS4, CYP2S1, LGALS3BP, HUWE1, SACM1L, GTF2I, CSNK2A1, NOMO1, MCAM, SLC38A7, PADI1,
SF3B3, TM9SF4, MMS19, MRPS21, WDR77, ST7, PSME3, LARS1, DEK, GTPBP2, NDUFS1, LRIG3, PTPRZ1, DTX2, CCDC57, TAF15, MAFB, XRN2, OGT, TSC2, EIF4G2, FN1, CAPN1, POSTN, ZNF212,
CHD4, FBH1, NAMPT, PARP1, CCDC112, SLC2A3, DDX18, SYNE2, METTL13, EPS8, COPA, G3BP1, MTDH, NET1, ANKLE2, HSPB1, RB1CC1, IWS1, PNN, MRPL47, IKBKE, PRPF8, ZNF207, SERPING1, SERINC1,
LRRC75A, LAMP2, LRRC59, GOT2, DDX39B, GRN, NSF, FKBP4, TPP1, CHTOP, RAPGEFL1, FBXL3, FTSJ3, TEX10, DDX3X, PSMC1, MBNL1, NFX1, PCNP, RPL22, SCAMP2, TSN, HYOU1, CPNE3, MCM4,
FRMD6, IFT122, NFATC4, SPIDR, OCIAD1, TUBG2, MGAT2, ECE1, NCBP1, STAU1, HIF1A, DHTKD1, EXOSC3, SLC33A1, KANK1, RANBP9, NFKB1, ABHD2, AZIN1, GOLGA7, MTG2, ASXL2, NCSTN, DLK1, POLDIP3,
TFIP11, TRIM16, CBR3, ENO3, RAB7A, SERBP1, POR, ZNF875, GPBP1L1, ABI1, MTUS1, ASPN, NT5C2, TWF1, BCLAF1, ZNF544, SCEL, POU2F1, EXOC5, RAP1B, IFITM3, ARHGAP23, PEG10, KLHL21, C1orf116,
API5, SLC35A2, PDXDC1, ABCC5, ITM2B, PPME1, CAV1, DLGAP4, FBXL20, OS9, SAMD12, IRF2, STAT6, MCM5, OTUD1, ATG9A, EHF, USP40, TNFRSF21, DNM1L, TMEM167B, HK2, SERPINB3, TAS2R4, MAT2A,
SEC23A, VAT1, NPEPPS, HNRNPR, EPB41L2, NEK10, PTPN1, CMTR1, EPN3, PDIA3, TMEM87B, CLK3, EEF2, RIOK3, CSNK1A1, HNRNPU, ERBB2, LIPA, TSR1, NCOA4, ZNF106, EIF2S3, MARS1, PTP4A1, ST13,
TTC17, DCTN1, INAVA, AKAP13, MFSD1, SERP1, ZNF513, MAP4K4, CAND1, USP34, JMJD4, DCTN5, HNRNPH3, KIF20A, GSS, ADAM10, DDX1, EZR, IARS1, CALN1, CHSY1, IGFBP5, MSN, SEC23B, UBR5,
SCNN1B, MCL1, GNG10, VEZT, DDX50, A2ML1, THBD, PSEN1, TNNT1, HPS3, EIF2B1, ELF3, BBS1, GOLGA4, RETREG3, MAP1S, ITCH, IGSF3, MTPN, MYD88, SLC25A44, SQSTM1, CYTH1, MTHFD1, PAFAH1B2,
DENND2B, LRP1, RUSF1, AP2M1, COPG1, NUP93, DCTN4, GARS1, NAP1L1, NR4A2, RNF145, MRPS27, RDX, ADGRG1, ZDHHC9, TMED2, NFU1, AP3M1, WLS, SMTN, ANKRD35, PCSK7, NXF1, NDUFV1, ATF6,
LDLR, ATP6AP1, GSN, COQ8A, GALNT3, NUP205, ACTN1, DDR1, RELA, NFE2L1, EMC1, CELF1, ATP2A2, HMCN2, CCDC142, ALDH3A1, UBAP1, IL1RN, PIM1, NUP133, STAT2, KPNA1, PRMT5, CEACAM6, LRRC41,
ENPP5, CCAR1, OAS3, TP53, TNC, ARID1A, SF3A1, GAPVD1, LPL, TBC1D22B, SLC25A12, PLOD1, DIPK2A, QARS, YIF1A, ATP2B4, CLSTN1, KRT15, PTPRF, GTF3C2, VTCN1, PELP1, NOP2, CAST, MCRIP2,
ZDHHC16, POM121, PKP3, LAMA3, ATP13A3, SS18, PDLIM3, RETSAT, ADD3, ELN, PDPN, TUFT1, TMEM43, DHX9, MCM3, SLC2A1, MVP, RPS24, CSNK1E, CALM1, MRPS5, AKAP1, TSKU, EPN2, DGLUCY,
ALCAM, NARS1, DPP8, SEC31A, LIMA1, SCD, TYROBP, SON, COG5, GPC3, CCT7, DGCR2, ATXN7L3, APLP2, ATP6V1A, NAP1L4, ARMC8, SHROOM3, PLD2, GTF3C5, C6orf89, MYO1D, YTHDF2, ELAC2, ATP1A1,
SDCBP, ARL8B, YWHAQ, FCGR2A, ZNF750, LUC7L2, UGGT1, CAVIN1, NAA50, SULF1, TNFRSF1A, CP, KTN1, VPS35L, NAV1, ANKHD1, UGT1A4, MKRN1, EGFR, NENF, UQCR10, VCF1, RBM22, PCYT1A, SLITRK6,
ZNF337, KRT79, EFEMP1, ABCD3, BAZ2A, LONP1, SCAP, UBAC2, IPO7, SPARCL1, KLHL41, EHD1, FBXO9, FAM8A1, KDM5C, FLII, PFKM, SLC39A11, YY2, FCRL5, PAM, LAMB1, PPP1CB, MYC, GFM1,
NUCKS1, ATP2A1, MFN2, CSTF3, KLHL28, GUSB, NECTIN4, NOP56, PTBP3, CYP4F11, PIGS, APOL1, FHL1, CCT6A, PBXIP1, GDI2, SACK1A, ARHGAP26, BGN, SLC44A2, DGKA, CAPZB, RABEP2, SEMA4A, MMUT,
CS, TP53I11, SLC60A2, MMP2, DYRK1A, DSC3, CREBBP, RBM47, RPN1, NAXD, ACTR2, MYO1B, EPS8L2, FRMD4B, SEPTIN9, SLC38A2, DCAF6, CUX1, CSE1L, GOLGB1, CALCOCO1, DIDO1, USP11, SAFB, PCBP2,
CLCA2, EXOSC10, PRKAR1A, NEB, GCLC, ETS2, TMEM154, MAGT1, ACSS1, CDV3, ALDH4A1, STK26, TGM2, SFN, SLC16A1, NPAS2, SUPT7L, SNRNP70, CHD3, CCDC50, DDX19A, KAT7, EMP1, CIRBP, CSDE1,
GPD2, BSG, NUCB1, CTNND1, AKR1C2, PRDM1, NLRX1, RAB5B, TUBB6, COL9A3, CLN5, GORASP2, CLDN12, STRAP, RBBP4, DAP3, PSMF1, TYK2, ENG, PLS3, TOP3A, LAMB3, GDI1, SENP5, ABCF3,
NAT10, LGALS8, GSTO1, CYFIP1, RHCG, CLK1, FLNB, TMBIM1, ZFP64, TOMM20, ALOX15, NUMB, EIF3A, EIF4EBP2, DCAF12, SERPINB5, SREBF1, STAT3, ESYT1, MAVS, CDH1, VPS26A, PAX9, VCL, CTSB,
TRAP1, TARDBP, XPNPEP1, PLVAP, IPO4, TPM1, KDM5B, TMPRSS11D, MOB4, DNAJC11, WNK1, EHD2, KRT78, MMP14, MIGA2, LAD1, ATP1B1, PGAM1, CDC42BPB, NQO1, PMM2, EIF4G1, RHBDF2, TNNI1, PLAT,
OLA1, UAP1, H2BC21, ACTR3, KLHL40, SZRD1, VPS41, CDKN1A, ZNF148, RPL24, TARS1, MAN2C1, SP3, MCM6, COG4, EIF5B, LMNA, VGLL4, GABBR1, ACSL1, RGMA, HNRNPUL1, UQCC1, BRD2, SPATA13,
GABRP, PPP6C, COPB1, BCAS3, SLC7A8, REEP5, SURF4, HSPB7, IPO5, MIEF1, PTK7, SRSF2, CEBPZ, DCAF8, CAPRIN1, COG2, MTREX, RBM23, PURB, U2SURP, CPSF7, ILF3, NUP88, ANKRD17, ZFP36L1,
SUB1, KLF5, MYO10, GLG1, NOL6, EIF2B5, HSPA9, GJA1, ZNF616, MYO19, ADGRA3, TSHZ2, ZNF668, SENP2, EIF2AK1, ERBB3, RNF26, VPS52, RPL39, TICAM2, POLR2A, DHX15, EDARADD

Set: Mouth
